microRNA set: aryl hydrocarbon receptor complex
Species: Homo sapiens
Database: miEAA, miRPathDB GO Cellular component mature

microRNAs (4):
hsa-miR-1233-5p, hsa-miR-4723-5p, hsa-miR-6870-5p, hsa-miR-7111-5p
